Organism: Homo sapiens
Source: Enrichr library DisGeNET
Set type: genes associated with a disease
Resource: https://www.disgenet.org

Genes (11):
SNX7 GRB10 PANK1 TCF7L2 MADD CDKAL1 PCSK1 MTNR1B ARAP1 SGSM2 GIPR

Gene set: Insulin measurement
